ZNF785 (Homo sapiens): relations recorded in curated interaction databases

ZNF785 interacts with ABI2 (BioGRID) [PMID 26871637, 32296183]; AGGF1 (IntAct/BioGRID) [PMID 28514442]; AIRIM (BioGRID) [PMID 32296183]; AKAP8L (IntAct) [PMID 32296183]; ANKRD11 (BioGRID) [PMID 32296183]; ANKRD28 (IntAct/BioGRID) [PMID 28514442, 33961781]; ANKRD52 (IntAct/BioGRID) [PMID 28514442, 33961781]; APC (IntAct/BioGRID) [PMID 28514442, 33961781]; APPBP2 (IntAct/BioGRID) [PMID 28514442]; BCKDHA (BioGRID) [PMID 33961781]; BCKDHB (IntAct/BioGRID) [PMID 28514442, 33961781]; BEND3 (IntAct/BioGRID) [PMID 28514442, 33961781]; BEND5 (BioGRID) [PMID 26871637]; BLZF1 (BioGRID) [PMID 26871637]; BOLA2 (BioGRID) [PMID 32296183]; BOLA2B (BioGRID) [PMID 32296183]; CABP2 (IntAct/BioGRID) [PMID 32296183]; CADPS (BioGRID) [PMID 26871637]; CALCOCO2 (BioGRID) [PMID 26871637]; CARD9 (BioGRID) [PMID 26871637, 32296183]; CASK (IntAct/BioGRID) [PMID 28514442, 33961781]; CATSPER1 (BioGRID) [PMID 32296183]; CBX5 (IntAct/BioGRID) [PMID 20562864, 28514442]; CBY2 (IntAct/BioGRID) [PMID 26871637, 32296183]; CCDC102B (BioGRID) [PMID 32296183].
ZNF785 interacts with CCDC136 (BioGRID) [PMID 26871637, 32296183]; CCDC33 (BioGRID) [PMID 26871637]; CCDC57 (BioGRID) [PMID 26871637]; CCNC (BioGRID) [PMID 32296183]; CCNDBP1 (IntAct/BioGRID) [PMID 32296183]; CDKN2D (BioGRID) [PMID 32296183]; CDR2L (BioGRID) [PMID 32296183]; CEP44 (BioGRID) [PMID 26871637]; CEP70 (IntAct/BioGRID) [PMID 26871637, 32296183]; CEP72 (BioGRID) [PMID 26871637]; CHRNA9 (IntAct/BioGRID) [PMID 28514442, 33961781]; CIB3 (BioGRID) [PMID 32296183]; CRX (BioGRID) [PMID 26871637]; CUL3 (BioGRID) [PMID 35563538]; CYP24A1 (IntAct/BioGRID) [PMID 28514442, 33961781]; DEF6 (BioGRID) [PMID 32296183]; DHX32 (IntAct/BioGRID) [PMID 28514442, 33961781]; DOCK6 (IntAct/BioGRID) [PMID 28514442, 33961781]; DOCK7 (IntAct/BioGRID) [PMID 28514442]; EHMT2 (IntAct/BioGRID) [PMID 25416956, 26871637]; ERBIN (IntAct/BioGRID) [PMID 28514442, 33961781]; FAM131B (BioGRID) [PMID 33961781]; FAM90A1 (BioGRID) [PMID 32296183]; FBXO11 (IntAct/BioGRID) [PMID 28514442, 33961781]; FBXO7 (BioGRID) [PMID 27503909].
ZNF785 interacts with FCHO1 (BioGRID) [PMID 26871637]; FHL5 (BioGRID) [PMID 26871637]; GEM (BioGRID) [PMID 32296183]; GLYCTK (BioGRID) [PMID 32296183]; GMNN (IntAct/BioGRID) [PMID 28514442, 33961781]; GMPPA (BioGRID) [PMID 26871637]; GOLGA2 (BioGRID) [PMID 26871637]; GOLGA6L9 (IntAct/BioGRID) [PMID 32296183]; GPANK1 (BioGRID) [PMID 32296183]; GPRASP2 (BioGRID) [PMID 26871637]; GTF3C1 (IntAct/BioGRID) [PMID 28514442, 33961781]; GTF3C2 (IntAct/BioGRID) [PMID 28514442, 33961781]; GTF3C3 (IntAct/BioGRID) [PMID 28514442, 33961781]; GTF3C4 (IntAct/BioGRID) [PMID 28514442, 33961781]; GTF3C6 (BioGRID) [PMID 33961781]; HMBOX1 (BioGRID) [PMID 26871637]; HNRNPK (BioGRID) [PMID 26871637]; HOMEZ (BioGRID) [PMID 26871637]; HOOK1 (IntAct/BioGRID) [PMID 25416956]; HOXA1 (BioGRID) [PMID 32296183]; HSF2BP (BioGRID) [PMID 32296183]; IGFN1 (BioGRID) [PMID 32296183]; IHO1 (BioGRID) [PMID 26871637]; KHDRBS2 (BioGRID) [PMID 26871637]; KHDRBS3 (BioGRID) [PMID 26871637].
ZNF785 interacts with KIF3A (IntAct/BioGRID) [PMID 28514442, 33961781]; KIF7 (IntAct/BioGRID) [PMID 28514442, 33961781]; KIFC3 (IntAct/BioGRID) [PMID 26871637, 32296183]; KRT13 (BioGRID) [PMID 26871637]; KRT15 (BioGRID) [PMID 26871637]; KRT31 (BioGRID) [PMID 26871637]; KRT36 (IntAct/BioGRID) [PMID 32296183]; KRT40 (BioGRID) [PMID 26871637]; KRTAP10-1 (BioGRID) [PMID 25416956]; KRTAP10-3 (BioGRID) [PMID 26871637]; KRTAP10-5 (IntAct/BioGRID) [PMID 25416956]; KRTAP10-9 (BioGRID) [PMID 26871637]; KRTAP12-2 (IntAct/BioGRID) [PMID 26871637, 32296183]; KRTAP4-2 (BioGRID) [PMID 26871637]; LDOC1 (BioGRID) [PMID 26871637]; LMO1 (BioGRID) [PMID 32296183]; LMO2 (BioGRID) [PMID 32296183]; LZTS2 (IntAct/BioGRID) [PMID 28514442, 33961781]; MAGED1 (BioGRID) [PMID 26871637]; MAPT (IntAct) [PMID 35063084]; MDFI (IntAct/BioGRID) [PMID 26871637, 32296183]; MEOX2 (BioGRID) [PMID 26871637]; MICALL1 (IntAct/BioGRID) [PMID 28514442, 33961781]; MID2 (IntAct/BioGRID) [PMID 25416956, 26871637, 31515488]; MIPOL1 (BioGRID) [PMID 26871637].
ZNF785 interacts with MKRN3 (BioGRID) [PMID 26871637, 32296183]; MTCL1 (IntAct/BioGRID) [PMID 28514442, 33961781]; MTCL2 (IntAct/BioGRID) [PMID 28514442, 33961781]; MTUS2 (IntAct/BioGRID) [PMID 25416956, 31515488, 32296183]; MYOZ3 (BioGRID) [PMID 32296183]; NCK2 (BioGRID) [PMID 32296183]; NEK6 (BioGRID) [PMID 32296183]; NFU1 (BioGRID) [PMID 32296183]; NOTCH2NLA (BioGRID) [PMID 26871637]; NUP160 (IntAct/BioGRID) [PMID 28514442, 33961781]; NUP85 (IntAct/BioGRID) [PMID 28514442]; OSTF1 (BioGRID) [PMID 32296183]; PCBD1 (BioGRID) [PMID 26871637]; PDE4DIP (IntAct/BioGRID) [PMID 28514442]; PDLIM5 (BioGRID) [PMID 33961781]; PDZRN3 (IntAct/BioGRID) [PMID 28514442, 33961781]; PFKFB1 (BioGRID) [PMID 32296183]; PHF1 (BioGRID) [PMID 32296183]; PIH1D2 (BioGRID) [PMID 32296183]; PKN2 (IntAct/BioGRID) [PMID 28514442, 33961781]; PKN3 (IntAct/BioGRID) [PMID 28514442, 33961781]; PLCG1 (IntAct/BioGRID) [PMID 28514442, 33961781]; PLSCR1 (BioGRID) [PMID 26871637]; PNMA1 (BioGRID) [PMID 26871637]; PNMA2 (IntAct/BioGRID) [PMID 26871637, 28514442, 32296183, 33961781].
ZNF785 interacts with POLR1C (BioGRID) [PMID 32296183]; PPP2CA (IntAct/BioGRID) [PMID 28514442, 33961781]; PPP2R1B (IntAct/BioGRID) [PMID 28514442]; PPP2R2D (IntAct/BioGRID) [PMID 28514442]; PPP2R3A (IntAct/BioGRID) [PMID 28514442, 33961781]; PPP2R5E (IntAct/BioGRID) [PMID 28514442, 33961781]; PPP4R2 (IntAct/BioGRID) [PMID 28514442, 33961781]; PPP4R3A (IntAct/BioGRID) [PMID 28514442, 33961781]; PPP4R3B (IntAct/BioGRID) [PMID 28514442, 33961781]; PPP6R2 (IntAct/BioGRID) [PMID 28514442, 33961781]; PRR7 (IntAct/BioGRID) [PMID 21988832]; PSMA3 (BioGRID) [PMID 26871637]; PSMB1 (BioGRID) [PMID 32296183]; PSME3IP1 (BioGRID) [PMID 33961781]; PSMG3 (IntAct/BioGRID) [PMID 28514442, 33961781]; PSTPIP1 (BioGRID) [PMID 26871637]; RBAK (IntAct/BioGRID) [PMID 28514442, 33961781]; RCOR3 (BioGRID) [PMID 32296183]; REL (BioGRID) [PMID 26871637]; RFX6 (BioGRID) [PMID 26871637]; RINT1 (BioGRID) [PMID 26871637]; RNF31 (IntAct/BioGRID) [PMID 28514442]; RPGRIP1 (BioGRID) [PMID 26871637]; RRP1B (IntAct) [PMID 20926688]; RSPH1 (IntAct) [PMID 35914814].
ZNF785 interacts with SCNM1 (BioGRID) [PMID 32296183]; SELENOO (IntAct/BioGRID) [PMID 28514442, 33961781]; SHCBP1 (IntAct/BioGRID) [PMID 28514442, 33961781]; SIRT1 (IntAct/BioGRID) [PMID 28514442, 33961781]; SMARCAD1 (IntAct/BioGRID) [PMID 28514442, 33961781]; SMARCB1 (BioGRID) [PMID 32296183]; SPAG5 (BioGRID) [PMID 26871637]; SPECC1L (IntAct/BioGRID) [PMID 28514442, 33961781]; SSX2IP (BioGRID) [PMID 26871637]; STX1A (IntAct/BioGRID) [PMID 32296183]; STX2 (IntAct/BioGRID) [PMID 32296183]; SUFU (IntAct/BioGRID) [PMID 28514442, 33961781]; TADA2A (BioGRID) [PMID 26871637]; TCEANC (BioGRID) [PMID 32296183]; TCF12 (BioGRID) [PMID 26871637]; TCF4 (BioGRID) [PMID 26871637]; TCP11 (BioGRID) [PMID 32296183]; TEKT4 (BioGRID) [PMID 32296183]; TENT5B (BioGRID) [PMID 32296183]; TLE5 (BioGRID) [PMID 32296183]; TMCC2 (BioGRID) [PMID 26871637]; TNS2 (BioGRID) [PMID 26871637]; TPM2 (IntAct/BioGRID) [PMID 32296183]; TRAF1 (BioGRID) [PMID 26871637]; TRAF2 (BioGRID) [PMID 26871637].
ZNF785 interacts with TRAF4 (BioGRID) [PMID 26871637]; TRIM23 (BioGRID) [PMID 26871637]; TRIM24 (IntAct/BioGRID) [PMID 28514442, 33961781]; TRIM27 (IntAct/BioGRID) [PMID 26871637, 28514442, 33961781]; TRIM28 (IntAct/BioGRID) [PMID 28514442, 33961781, 35271311]; TRIM41 (IntAct/BioGRID) [PMID 28514442]; TRIO (IntAct/BioGRID) [PMID 28514442, 33961781]; TRIP6 (IntAct/BioGRID) [PMID 26871637, 32296183]; TTC19 (BioGRID) [PMID 32296183]; TUBGCP4 (BioGRID) [PMID 33961781]; TUBGCP6 (IntAct/BioGRID) [PMID 28514442, 33961781]; USHBP1 (BioGRID) [PMID 26871637]; USP34 (IntAct/BioGRID) [PMID 28514442, 33961781]; WWP2 (BioGRID) [PMID 26871637]; YTHDC1 (BioGRID) [PMID 34048709]; ZBTB1 (IntAct/BioGRID) [PMID 28514442, 33961781]; ZC4H2 (BioGRID) [PMID 26871637]; ZGPAT (BioGRID) [PMID 32296183]; ZNF324 (IntAct/BioGRID) [PMID 28514442, 33961781]; ZNF330 (BioGRID) [PMID 32296183]; ZNF460 (IntAct/BioGRID) [PMID 28514442]; ZNF579 (IntAct/BioGRID) [PMID 28514442, 33961781]; ZNF747 (IntAct/BioGRID) [PMID 28514442, 33961781].